# interleukin-2 receptor binding

Organism: Rattus norvegicus
Source: Gene Ontology annotations
Aspect: molecular function
Evidence codes: IBA biological aspect of ancestor; IEA electronic annotation; IMP mutant phenotype; ISO sequence orthology

Binding to an interleukin-2 receptor.

Genes annotated directly (5):
- Ecm1 (extracellular matrix protein 1): enables, IEA; ISO
- Gata3 (GATA binding protein 3): enables, ISO
- Il2 (interleukin 2): enables, IMP PMID:3124825; IEA; IBA; ISO
- Il21 (interleukin 21): enables, ISO
- Timm50 (translocase of inner mitochondrial membrane 50): enables, IEA; ISO

Identifier: GO:0005134
Parent terms: is a cytokine receptor binding; is a growth factor receptor binding
